# hsa-miR-622

Organism: Homo sapiens
Source: DIANA-TarBase v9

Targets supported by Luciferase Reporter Assay, Western Blot (1):
- KRAS (KRas proto-oncogene, GTPase)
